cephalic sensillum morphology variant WBPhenotype:0001530
Caenorhabditis elegans, WormEnrichr library Phenotypes WormBase 2018

Set type: genes associated with a phenotype

Genes (12):
cat-6, che-11, che-13, che-14, che-2, che-3, daf-10, mec-8, osm-1, osm-5, osm-6, vab-1
